Organism: Mus musculus
Source: TFLink, small- and large-scale evidence

Targets (9):
Cdh5, Erg, Icam2, Kcnh2, Lyl1, Snai1, Snai2, Vim, Vwf

Transcription factor: Kcnh2 (potassium voltage-gated channel, subfamily H (eag-related), member 2)
